# PMC2743116__F1

Organism: Homo sapiens
Source: Harmonizome dataset PFOCR Pathway Figure Associations 2023
Set type: pathway

Ras/mitogen-activated protein kinase (MAPK) signaling pathway and associated developmental syndromes (indicated by dashed lines) (Pathway Figure Optical Character Recognition, )

Genes (8):
BRAF GRB2 HRAS KRAS NF1 NRAS SOS1 SPRED1

Study: PMC2743116
Link: https://pfocr.wikipathways.org/figures/PMC2743116__F1.html
